Organism: Rattus norvegicus
Source: Gene Ontology annotations
Aspect: molecular function
Evidence codes: IBA biological aspect of ancestor; IEA electronic annotation

Genes annotated directly (2):
- Nol9 (nucleolar protein 9): enables, IEA; IBA
- Clp1 (cleavage factor polyribonucleotide kinase subunit 1): enables, IEA; IBA

Further genes annotated to more specific terms (2):
N4bp2, Pnkp

GO term: polynucleotide 5'-hydroxyl-kinase activity
Catalysis of the reaction: NTP + 5'-dephosphopolynucleotide = NDP + 5'-phosphopolynucleotide. The polynucleotide may be DNA or RNA.
Identifier: GO:0051731
Synonyms: 5'-dephosphopolynucleotide kinase activity; 5'-hydroxyl polynucleotide kinase activity; polynucleotide 5'-hydroxy-kinase activity; polynucleotide 5'-hydroxyl kinase (phosphorylating) activity
Parent terms: is a phosphotransferase activity, alcohol group as acceptor; is a nucleobase-containing compound kinase activity
Child terms with annotated genes: ATP-dependent polynucleotide 5'-hydroxyl-kinase activity (4)
